Organism: Drosophila melanogaster
Source: FlyEnrichr library GO Biological Process GeneRIF
Set type: genes linked to the term through PubMed papers that mention both

Genes (13):
Egfr, Sac1, l(2)gl, mys, rst, orb2, Spl, trpl, Cds, drpr, sky, Pld, Graf

Gene set: phosphatidic acid metabolic process (GO:0046473)
